midbody abscission
Drosophila melanogaster, Gene Ontology annotations

The process by which the midbody, the cytoplasmic bridge that connects the two prospective daughter cells, is severed at the end of mitotic cytokinesis, resulting in two separate daughter cells.

Identifier: GO:0061952
Synonyms: cell separation during cytokinesis; cytokinetic abscission
Parent terms: is a membrane organization; is a mitotic cytokinetic process
Aspect: biological process
Evidence codes: IEA electronic annotation; IMP mutant phenotype

Genes annotated directly (4):
- CycB (Cyclin B): involved in, IMP PMID:23948252
- aurB (aurora B): involved in, IMP PMID:23948252
- CG6051 (uncharacterized protein): involved in, IEA
- CG3632 (uncharacterized protein): involved in, IEA
